regulation of glomerular filtration (GO:0003093)
Homo sapiens, miEAA, GO Annotations indirect mature

microRNAs (86):
- hsa-miR-548x-5p
- hsa-miR-6771-3p
- hsa-miR-6759-3p
- hsa-miR-548ae-3p
- hsa-miR-6131
- hsa-miR-3167
- hsa-miR-767-5p
- hsa-miR-3934-5p
- hsa-miR-6880-5p
- hsa-miR-548ah-3p
- hsa-miR-548c-3p
- hsa-miR-764
- hsa-miR-6873-3p
- hsa-miR-24-3p
- hsa-miR-4684-5p
- hsa-miR-548aw
- hsa-miR-1250-3p
- hsa-miR-5703
- hsa-miR-4434
- hsa-miR-502-3p
- hsa-miR-548g-5p
- hsa-miR-3675-3p
- hsa-miR-6790-3p
- hsa-miR-26b-5p
- hsa-miR-3149
- hsa-miR-6079
- hsa-miR-6811-3p
- hsa-miR-4753-3p
- hsa-miR-7158-3p
- hsa-miR-8071
- hsa-miR-203b-3p
- hsa-miR-6847-3p
- hsa-miR-7977
- hsa-miR-6817-3p
- hsa-miR-4790-3p
- hsa-miR-548f-5p
- hsa-miR-6747-3p
- hsa-miR-640
- hsa-miR-4533
- hsa-miR-7110-3p
- hsa-miR-4701-5p
- hsa-miR-4768-5p
- hsa-miR-548am-3p
- hsa-miR-6821-3p
- hsa-miR-7850-5p
- hsa-miR-8070
- hsa-miR-150-5p
- hsa-miR-20a-5p
- hsa-miR-651-3p
- hsa-miR-1290
- hsa-miR-3663-5p
- hsa-miR-4680-5p
- hsa-miR-548aq-3p
- hsa-miR-4802-3p
- hsa-miR-4435
- hsa-miR-3187-3p
- hsa-miR-1468-3p
- hsa-miR-3202
- hsa-miR-4531
- hsa-miR-130b-5p
- hsa-miR-17-5p
- hsa-miR-876-5p
- hsa-miR-588
- hsa-miR-125a-3p
- hsa-miR-5004-3p
- hsa-miR-6514-3p
- hsa-miR-4635
- hsa-miR-383-3p
- hsa-miR-186-3p
- hsa-miR-5693
- hsa-miR-4516
- hsa-miR-4755-3p
- hsa-miR-3119
- hsa-miR-548j-3p
- hsa-miR-378a-5p
- hsa-miR-129-5p
- hsa-miR-501-3p
- hsa-miR-153-5p
- hsa-miR-4284
- hsa-miR-548aj-3p
- hsa-miR-548aj-5p
- hsa-miR-6833-3p
- hsa-miR-548x-3p
- hsa-miR-548s
- hsa-miR-3165
- hsa-miR-214-5p
